Spinal bulbar motor neuropathy
Homo sapiens, Enrichr library Rare Diseases AutoRIF Gene Lists

Set type: genes associated with a disease
Resource: https://amp.pharm.mssm.edu/geneshot/

Genes (16):
- SLC52A2 (solute carrier family 52 member 2)
- CD4 (CD4 molecule)
- BDNF (brain derived neurotrophic factor)
- NOTO (notochord homeobox)
- SETX (senataxin)
- SLA (Src like adaptor)
- SOD1 (superoxide dismutase 1)
- AIP (AHR interacting HSP90 co-chaperone)
- ALS2 (alsin Rho guanine nucleotide exchange factor ALS2)
- TARDBP (TAR DNA binding protein)
- SQSTM1 (sequestosome 1)
- HSPB8 (heat shock protein family B (small) member 8)
- DCTN1 (dynactin subunit 1)
- BSN (bassoon presynaptic cytomatrix protein)
- SLC52A3 (solute carrier family 52 member 3)
- TST (thiosulfate sulfurtransferase)
